GO term: UTP biosynthetic process
Species: Pseudomonas aeruginosa PAO1
Database: Gene Ontology annotations
Description: The chemical reactions and pathways resulting in the formation of UTP, uridine (5'-)triphosphate.
Identifier: GO:0006228
Synonyms: UTP anabolism; UTP biosynthesis; UTP formation; UTP synthesis
Parent terms: is a nucleoside triphosphate biosynthetic process; is a pyrimidine ribonucleoside triphosphate biosynthetic process; is a pyrimidine ribonucleotide biosynthetic process; is a UTP metabolic process
Aspect: biological process
Evidence codes: IEA electronic annotation

Genes annotated directly (1):
- ndk (nucleoside diphosphate kinase): involved in, IEA
